mir425
Homo sapiens, Harmonizome dataset GeneRIF Biological Term Annotations

microRNA 425. microRNAs (miRNAs) are short (20-24 nt) non-coding RNAs that are involved in post-transcriptional regulation of gene expression in multicellular organisms by affecting both the stability and translation of mRNAs. miRNAs are transcribed by RNA polymerase II as part of capped and polyadenylated primary transcripts (pri-miRNAs) that can be either protein-coding or non-coding. The primary transcript is cleaved by the Drosha ribonuclease III enzyme to produce an approximately 70-nt stem-loop precursor miRNA (pre-miRNA), which is further cleaved by the cytoplasmic Dicer ribonuclease to generate the mature miRNA and antisense miRNA star (miRNA*) products. The mature miRNA is incorporated into a RNA-induced silencing complex (RISC), which recognizes target mRNAs through imperfect base pairing with the miRNA and most commonly results in translational inhibition or destabilization of the target mRNA. The RefSeq represents the predicted microRNA stem-loop. [provided by RefSeq, Sep 2009] (NCBI Entrez Gene Database, 494337)

Set type: biological term
Association: gene-biological term associations from literature-supported statements describing functions of genes
Measurement: association by literature curation

Genes (7):
- PDGFC (platelet derived growth factor C)
- IL1B (interleukin 1 beta)
- PTEN (phosphatase and tensin homolog)
- NPPA (natriuretic peptide A)
- NFKB1 (nuclear factor kappa B subunit 1)
- MIR191 (microRNA 191)
- MIR425 (microRNA 425)
